Organism: Danio rerio
Source: Alliance of Genome Resources disease annotations
Evidence codes: IEA electronic annotation

Associated genes (2):
- acana (aggrecan a): implicated via orthology, IEA based on ACAN (Hsa)
- acanb (aggrecan b): implicated via orthology, IEA based on ACAN (Hsa)

Disease: spondyloepiphyseal dysplasia Kimberley type
A spondyloepiphyseal dysplasia that has material basis in heterozygous mutation in the ACAN gene on chromosome 15q26.1.
Identifier: DOID:0112282
Synonyms: SEDK
Parent terms: is a autosomal dominant disease; is a spondyloepiphyseal dysplasia
